GO term: positive regulation of cell differentiation
Species: Bos taurus
Database: Gene Ontology annotations
Description: Any process that activates or increases the frequency, rate or extent of cell differentiation.
Identifier: GO:0045597
Synonyms: up regulation of cell differentiation; up-regulation of cell differentiation; upregulation of cell differentiation
Parent terms: is a regulation of cell differentiation; is a positive regulation of cellular process; is a positive regulation of developmental process
Regulates: positively regulates cell differentiation
Child terms with annotated genes: positive regulation of cell fate commitment (3); positive regulation of epithelial to mesenchymal transition (28); positive regulation of cell development (171); positive regulation of macrophage derived foam cell differentiation (7); positive regulation of epithelial cell differentiation (31); positive regulation of chondrocyte differentiation (8); positive regulation of fat cell differentiation (29); positive regulation of myeloid cell differentiation (52); positive regulation of myoblast differentiation (13); positive regulation of neuron differentiation (26); positive regulation of osteoblast differentiation (31); positive regulation of pigment cell differentiation (1); positive regulation of muscle cell differentiation (35); positive regulation of cardiac endothelial to mesenchymal transition (1); positive regulation of hematopoietic progenitor cell differentiation (5); positive regulation of endodermal cell differentiation (1); positive regulation of transdifferentiation (1); positive regulation of cardiocyte differentiation (10); positive regulation of mesodermal cell differentiation (1); positive regulation of stem cell differentiation (11); positive regulation of skeletal muscle cell differentiation (4); positive regulation of tendon cell differentiation (1); positive regulation of vasculogenesis (7)
Aspect: biological process
Further genes annotated only to more specific terms: 348
Evidence codes: IBA biological aspect of ancestor; IEA electronic annotation; ISS sequence or structural similarity

Genes annotated directly (3):
- INSM1 (INSM transcriptional repressor 1): involved in, ISS
- POU4F2 (POU class 4 homeobox 2): involved in, ISS
- PTN (pleiotrophin): involved in, ISS

Genes annotated directly: involved in, IEA (18):
- AGER (advanced glycosylation end-product specific receptor)
- AR (androgen receptor)
- BMP2 (bone morphogenetic protein 2)
- BMP7 (bone morphogenetic protein 7)
- BMPR2 (bone morphogenetic protein receptor type 2)
- DLX2 (distal-less homeobox 2)
- GDF6 (growth differentiation factor 6)
- GDPD5 (glycerophosphodiester phosphodiesterase domain containing 5)
- GSK3B (glycogen synthase kinase 3 beta)
- KDM1A (lysine demethylase 1A)
- LRP5 (LDL receptor related protein 5)
- MTOR (mechanistic target of rapamycin kinase)
- NEUROD1 (neuronal differentiation 1)
- NEUROD4 (neuronal differentiation 4)
- NOTCH3 (notch receptor 3)
- PLA2G3 (phospholipase A2 group III)
- SERPINF2 (serpin family F member 2)
- WNT3 (Wnt family member 3)

Genes annotated directly: involved in, IBA (5):
- FGFR1 (fibroblast growth factor receptor 1)
- CCN2 (cellular communication network factor 2)
- CCN6 (cellular communication network factor 6)
- CCN5 (cellular communication network factor 5)
- CCN4 (cellular communication network factor 4)
